EICOSATETRANOIC ACID
Homo sapiens, Harmonizome dataset DGIdb Drug Targets 2026

Link: https://dgidb.org/results?searchType=drug&searchTerms=EICOSATETRANOIC ACID
Set type: drug
Association: protein-drug associations by data aggregation and curation
Measurement: association by data aggregation

Genes (10):
PTPN7, BLM, KAT2A, RECQL, APEX1, POLB, POLK, KDM4E, BAZ2B, EHMT2
